Organism: Homo sapiens
Source: miEAA, miRTarBase mature

microRNAs (17):
hsa-miR-193b-3p, hsa-miR-216a-3p, hsa-miR-320a-3p, hsa-miR-26b-5p, hsa-miR-181d-5p, hsa-miR-513a-5p, hsa-miR-410-3p, hsa-miR-29c-3p, hsa-miR-27b-3p, hsa-miR-181b-5p, hsa-miR-27a-3p, hsa-miR-128-3p, hsa-miR-190a-3p, hsa-miR-16-5p, hsa-miR-3681-3p, hsa-let-7b-5p, hsa-miR-15a-5p

microRNA set: PDHX
